Elevated expression in Secretory cells (cell type group)
Homo sapiens, Human Protein Atlas

Genes (408):
- AARD: (cell type enhanced, 59.9 nCPM)
- ABCA12: (cell type enhanced, 78.1 nCPM)
- ABCG2: (group enriched, 316.5 nCPM)
- ACACB: (cell type enhanced, 983.0 nCPM)
- ACOT1 (acyl-CoA thioesterase 1): (cell type enhanced, 36.6 nCPM)
- ACSS2: (cell type enhanced, 357.2 nCPM)
- ACTBL2: (cell type enhanced, 1.3 nCPM)
- ADCY3: (cell type enhanced, 277.4 nCPM)
- ADH1C: (cell type enhanced, 131.6 nCPM)
- ADH7: (cell type enhanced, 198.4 nCPM)
- ADRA2C: (cell type enhanced, 27.9 nCPM)
- ADRB2: (cell type enhanced, 230.8 nCPM)
- AGR2: (cell type enhanced, 3712.2 nCPM)
- AJUBA: (cell type enhanced, 6.2 nCPM)
- AK5 (adenylate kinase 5): (cell type enhanced, 204.7 nCPM)
- AKAP8: (cell type enhanced, 289.7 nCPM)
- AKR1A1: (cell type enhanced, 608.5 nCPM)
- AKR1C1: (cell type enhanced, 379.7 nCPM)
- AKT1: (cell type enhanced, 152.8 nCPM)
- ALCAM: (cell type enhanced, 1807.6 nCPM)
- ALKAL1: (cell type enhanced, 12.6 nCPM)
- ALOX15: (group enriched, 142.6 nCPM)
- ALPP: (group enriched, 74.9 nCPM)
- ANGPTL4: (cell type enhanced, 723.3 nCPM)
- ANO8: (cell type enhanced, 43.5 nCPM)
- APCDD1L: (cell type enhanced, 34.2 nCPM)
- APIP: (cell type enhanced, 446.3 nCPM)
- APOBEC3B: (cell type enhanced, 8.4 nCPM)
- ARHGEF9: (cell type enhanced, 233.3 nCPM)
- ARID5A: (cell type enhanced, 208.7 nCPM)
- ARTN: (cell type enhanced, 15.2 nCPM)
- ATP12A: (group enriched, 184.7 nCPM)
- ATP2C2: (cell type enhanced, 411.4 nCPM)
- B4GALT1: (cell type enhanced, 1650.3 nCPM)
- BAMBI: (cell type enhanced, 185.0 nCPM)
- BCAM: (cell type enhanced, 491.6 nCPM)
- BCL2L15: (cell type enhanced, 61.3 nCPM)
- BEND5: (cell type enhanced, 44.1 nCPM)
- BHLHA15: (cell type enhanced, 43.7 nCPM)
- BPIFB1: (group enriched, 9172.4 nCPM)
- BRINP1: (cell type enhanced, 654.7 nCPM)
- BSPRY: (cell type enhanced, 174.4 nCPM)
- BTN1A1: (cell type enriched, 1363.3 nCPM)
- C12orf42: (cell type enhanced, 120.2 nCPM)
- C16orf89: (cell type enhanced, 98.8 nCPM)
- C1orf210 (chromosome 1 open reading frame 210): (cell type enhanced, 92.1 nCPM)
- C1QTNF1: (cell type enhanced, 114.8 nCPM)
- C20orf202: (cell type enhanced, 2.4 nCPM)
- C2CD4B: (cell type enhanced, 133.5 nCPM)
- C2orf80: (cell type enhanced, 10.3 nCPM)
- CA6: (cell type enhanced, 758.0 nCPM)
- CALB2: (cell type enhanced, 24.2 nCPM)
- CALML5: (cell type enhanced, 204.4 nCPM)
- CAMK1G: (cell type enhanced, 25.3 nCPM)
- CAMSAP3: (cell type enhanced, 84.0 nCPM)
- CANT1: (cell type enhanced, 248.7 nCPM)
- CBS: (group enriched, 4.3 nCPM)
- CBX4 (chromobox 4): (cell type enhanced, 232.5 nCPM)
- CCL2: (cell type enhanced, 1595.7 nCPM)
- CCL28: (cell type enhanced, 566.7 nCPM)
- CCL7: (cell type enhanced, 16.7 nCPM)
- CD163L1: (group enriched, 83.3 nCPM)
- CD180: (cell type enhanced, 57.6 nCPM)
- CD24 (CD24 molecule): (cell type enhanced, 3586.9 nCPM)
- CD300LD (CD300 molecule like family member d): (cell type enhanced, 2.6 nCPM)
- CD36: (cell type enhanced, 2901.1 nCPM)
- CD8B: (group enriched, 46.3 nCPM)
- CDC42EP5: (cell type enhanced, 12.0 nCPM)
- CDC7: (cell type enriched, 298.9 nCPM)
- CDH26 (cadherin 26): (cell type enhanced, 205.5 nCPM)
- CELSR1: (cell type enhanced, 211.3 nCPM)
- CES3: (cell type enhanced, 86.6 nCPM)
- CES4A: (group enriched, 617.2 nCPM)
- CFB: (group enriched, 9.1 nCPM)
- CFI: (cell type enhanced, 20.7 nCPM)
- CH25H: (cell type enhanced, 97.3 nCPM)
- CHD9NB: (group enriched, 261.6 nCPM)
- CHI3L1: (cell type enhanced, 202.9 nCPM)
- CHRDL2: (cell type enriched, 2089.6 nCPM)
- CHST6: (cell type enhanced, 53.8 nCPM)
- CHST9: (cell type enhanced, 2028.0 nCPM)
- CIDEA: (cell type enriched, 3480.9 nCPM)
- CISH: (cell type enhanced, 79.3 nCPM)
- CITED2: (cell type enhanced, 874.1 nCPM)
- CITED4: (cell type enhanced, 350.3 nCPM)
- CLCA2: (cell type enhanced, 172.7 nCPM)
- CLCF1: (cell type enhanced, 67.6 nCPM)
- CLDN10: (cell type enhanced, 850.8 nCPM)
- CLDN7: (cell type enhanced, 54.1 nCPM)
- CLDN8: (cell type enhanced, 89.6 nCPM)
- CLU: (cell type enhanced, 6414.6 nCPM)
- CMTM6: (cell type enhanced, 1034.4 nCPM)
- CMTM8: (cell type enhanced, 383.9 nCPM)
- CNTFR: (cell type enhanced, 150.2 nCPM)
- CP: (cell type enhanced, 590.8 nCPM)
- CRACR2B: (cell type enhanced, 240.6 nCPM)
- CREB3L1: (cell type enhanced, 606.7 nCPM)
- CRISP3: (cell type enhanced, 2071.6 nCPM)
- CSF3: (cell type enhanced, 233.7 nCPM)
- CSN1S1: (cell type enriched, 90951.8 nCPM)
- CSN2: (cell type enriched, 333043.0 nCPM)
- CSN3 (casein kappa): (cell type enriched, 25926.0 nCPM)
- CX3CL1: (cell type enhanced, 132.7 nCPM)
- CXCL1: (cell type enhanced, 2602.2 nCPM)
- CXCL10: (cell type enhanced, 75.6 nCPM)
- CXCL11 (C-X-C motif chemokine ligand 11): (cell type enhanced, 16.1 nCPM)
- CXCL17: (cell type enhanced, 1435.5 nCPM)
- CXCL2: (cell type enhanced, 2403.0 nCPM)
- CXCL5: (cell type enhanced, 56.1 nCPM)
- CXCL6: (cell type enhanced, 316.9 nCPM)
- CYB5R3: (cell type enhanced, 108.6 nCPM)
- CYP24A1: (cell type enhanced, 88.5 nCPM)
- CYP27B1: (cell type enhanced, 17.4 nCPM)
- CYP27C1: (cell type enhanced, 34.1 nCPM)
- CYP2A13: (group enriched, 74.0 nCPM)
- CYP2F1: (group enriched, 399.0 nCPM)
- CYP4B1 (cytochrome P450 family 4 subfamily B member 1): (cell type enhanced, 446.9 nCPM)
- CYTIP: (cell type enhanced, 657.5 nCPM)
- DAP: (cell type enhanced, 499.8 nCPM)
- DAPL1: (cell type enhanced, 412.1 nCPM)
- DEFB4B: (cell type enhanced, 7.8 nCPM)
- DMRT3: (cell type enhanced, 14.1 nCPM)
- DNAJB2: (cell type enhanced, 252.2 nCPM)
- DNAJC12: (cell type enhanced, 305.7 nCPM)
- EDN1: (cell type enhanced, 252.1 nCPM)
- EFHD1 (EF-hand domain family member D1): (cell type enhanced, 304.7 nCPM)
- EGR2: (cell type enhanced, 115.5 nCPM)
- EGR3: (cell type enhanced, 211.9 nCPM)
- EGR4 (early growth response 4): (cell type enhanced, 25.3 nCPM)
- ELF5: (cell type enriched, 1231.3 nCPM)
- ELMO3: (cell type enhanced, 97.3 nCPM)
- ELOVL1: (cell type enhanced, 316.0 nCPM)
- EN1: (cell type enhanced, 10.2 nCPM)
- ENSG00000272297: (group enriched, 20.7 nCPM)
- ENSG00000273088: (cell type enhanced, 27.0 nCPM)
- ENSG00000284969: (cell type enhanced, 7.1 nCPM)
- ENTPD3: (cell type enhanced, 93.2 nCPM)
- EPHX4: (cell type enhanced, 13.0 nCPM)
- ERN2: (cell type enhanced, 178.5 nCPM)
- ERP27: (cell type enhanced, 123.8 nCPM)
- ETV3L: (cell type enhanced, 2.4 nCPM)
- EVA1B: (cell type enhanced, 204.2 nCPM)
- EXTL1: (group enriched, 95.3 nCPM)
- F3: (cell type enhanced, 950.2 nCPM)
- FABP3: (cell type enriched, 6817.2 nCPM)
- FAM107A: (cell type enhanced, 219.9 nCPM)
- FAM174A (family with sequence similarity 174 member A): (cell type enhanced, 245.1 nCPM)
- FAM240A: (cell type enriched, 24.6 nCPM)
- FASN: (cell type enriched, 3382.5 nCPM)
- FBXO21: (cell type enhanced, 487.5 nCPM)
- FCN2: (group enriched, 50.6 nCPM)
- FKBP2: (cell type enhanced, 46.3 nCPM)
- FOLR1: (cell type enhanced, 1703.5 nCPM)
- FOXA1: (cell type enhanced, 147.6 nCPM)
- FZD7: (cell type enhanced, 59.8 nCPM)
- G0S2: (cell type enhanced, 3431.4 nCPM)
- GABRP: (cell type enhanced, 360.7 nCPM)
- GAS6: (cell type enhanced, 500.7 nCPM)
- GDA: (group enriched, 843.6 nCPM)
- GFUS: (cell type enhanced, 184.3 nCPM)
- GJA4: (cell type enhanced, 101.3 nCPM)
- GJC3: (group enriched, 51.9 nCPM)
- GLIPR2: (cell type enhanced, 341.9 nCPM)
- GLOD5: (cell type enhanced, 73.5 nCPM)
- GLYATL2: (cell type enhanced, 78.2 nCPM)
- GMPPB: (cell type enhanced, 142.5 nCPM)
- GPAT2: (cell type enriched, 595.8 nCPM)
- GPAT4: (cell type enhanced, 385.0 nCPM)
- GPT: (cell type enhanced, 164.1 nCPM)
- GREM2: (cell type enhanced, 564.8 nCPM)
- H2AX: (cell type enhanced, 199.9 nCPM)
- H4C2: (cell type enhanced, 14.4 nCPM)
- HES4: (cell type enhanced, 433.5 nCPM)
- HES7: (cell type enhanced, 3.9 nCPM)
- HEY1: (cell type enhanced, 71.8 nCPM)
- HLA-C: (cell type enhanced, 290.7 nCPM)
- HLA-DRB5: (cell type enhanced, 363.0 nCPM)
- HMGA2: (cell type enhanced, 167.9 nCPM)
- HOXB6: (cell type enhanced, 5.8 nCPM)
- HOXB8: (group enriched, 4.9 nCPM)
- HOXB9: (cell type enhanced, 6.8 nCPM)
- HSD17B2: (cell type enhanced, 432.3 nCPM)
- ID4: (cell type enhanced, 628.7 nCPM)
- IDI1: (cell type enhanced, 795.5 nCPM)
- IER3: (cell type enhanced, 127.7 nCPM)
- IFITM1: (cell type enhanced, 263.5 nCPM)
- IL17C: (cell type enhanced, 6.6 nCPM)
- IL17REL: (cell type enhanced, 13.9 nCPM)
- IL19: (cell type enhanced, 29.8 nCPM)
- IL22RA2: (cell type enhanced, 5.6 nCPM)
- IL4I1: (group enriched, 139.8 nCPM)
- IQCC: (cell type enhanced, 17.6 nCPM)
- IRX1: (group enriched, 231.2 nCPM)
- IRX2: (cell type enhanced, 798.3 nCPM)
- IRX3: (cell type enhanced, 279.6 nCPM)
- IRX5: (cell type enhanced, 90.2 nCPM)
- ISYNA1: (cell type enhanced, 345.4 nCPM)
- ITGB8: (cell type enhanced, 1319.1 nCPM)
- KCNJ12: (cell type enhanced, 31.8 nCPM)
- KCNJ8 (potassium inwardly rectifying channel subfamily J member 8): (cell type enhanced, 65.6 nCPM)
- KCNK15: (group enriched, 121.5 nCPM)
- KCNK6: (cell type enhanced, 250.5 nCPM)
- KCNN4 (potassium calcium-activated channel subfamily N member 4): (group enriched, 306.6 nCPM)
- KCTD14: (cell type enhanced, 50.4 nCPM)
- KLF15: (cell type enhanced, 88.5 nCPM)
- KLHDC7B: (cell type enhanced, 8.1 nCPM)
- KLK5: (cell type enhanced, 153.3 nCPM)
- KRT17: (cell type enhanced, 1827.0 nCPM)
- KRT19: (cell type enhanced, 8050.2 nCPM)
- KRT81: (cell type enhanced, 196.6 nCPM)
- KRT83: (cell type enhanced, 1.2 nCPM)
- KRTAP4-6: (cell type enriched, 9.4 nCPM)
- KRTCAP3: (cell type enhanced, 217.3 nCPM)
- LALBA: (cell type enriched, 483428.6 nCPM)
- LAMB3: (cell type enhanced, 600.9 nCPM)
- LARGE2: (group enriched, 289.7 nCPM)
- LAYN: (cell type enhanced, 84.2 nCPM)
- LCN2 (lipocalin 2): (cell type enhanced, 17173.2 nCPM)
- LDHD: (cell type enhanced, 50.6 nCPM)
- LIF: (cell type enhanced, 370.1 nCPM)
- LMTK3 (lemur tail kinase 3): (cell type enhanced, 84.6 nCPM)
- LPL: (group enriched, 1529.1 nCPM)
- LPO: (cell type enhanced, 289.2 nCPM)
- LRATD2: (cell type enhanced, 139.9 nCPM)
- LRRC55: (cell type enhanced, 1.9 nCPM)
- LTF (lactotransferrin): (cell type enhanced, 12229.9 nCPM)
- LYPD1: (cell type enhanced, 249.4 nCPM)
- LYZ: (cell type enhanced, 12440.3 nCPM)
- MACC1: (cell type enhanced, 1365.8 nCPM)
- MAFB: (cell type enhanced, 312.0 nCPM)
- MAGIX: (cell type enhanced, 128.6 nCPM)
- MAPK13: (cell type enhanced, 315.8 nCPM)
- MATN3: (cell type enhanced, 16.5 nCPM)
- MCEE: (cell type enhanced, 181.2 nCPM)
- MDGA2: (group enriched, 951.9 nCPM)
- MESP1: (cell type enhanced, 100.0 nCPM)
- MEX3A: (cell type enhanced, 29.7 nCPM)
- MFGE8: (cell type enhanced, 2432.2 nCPM)
- MGP: (cell type enhanced, 17168.2 nCPM)
- MIA: (cell type enhanced, 138.9 nCPM)
- MIIP (migration and invasion inhibitory protein): (cell type enhanced, 201.0 nCPM)
- MLX: (cell type enhanced, 179.5 nCPM)
- MMEL1: (cell type enhanced, 10.7 nCPM)
- MMP1: (cell type enhanced, 208.7 nCPM)
- MMP10: (cell type enhanced, 628.4 nCPM)
- MMP7: (cell type enhanced, 961.3 nCPM)
- MOGAT1: (group enriched, 241.3 nCPM)
- MPHOSPH6: (cell type enhanced, 186.0 nCPM)
- MRC1: (cell type enhanced, 1705.9 nCPM)
- MSLN: (cell type enhanced, 685.4 nCPM)
- MSMO1: (cell type enhanced, 817.4 nCPM)
- MSX1: (group enriched, 417.1 nCPM)
- MTA1: (cell type enhanced, 242.7 nCPM)
- MTHFD2L: (cell type enhanced, 634.8 nCPM)
- MUC1: (cell type enhanced, 217.7 nCPM)
- MUC16: (cell type enhanced, 435.6 nCPM)
- MUC5B: (group enriched, 1975.7 nCPM)
- NAAA: (cell type enhanced, 322.2 nCPM)
- NANOS1: (cell type enhanced, 18.4 nCPM)
- NKX1-2: (cell type enhanced, 1.1 nCPM)
- NKX3-2: (cell type enriched, 11.6 nCPM)
- NOS2: (cell type enhanced, 52.8 nCPM)
- NOSTRIN: (cell type enhanced, 129.6 nCPM)
- NOXO1: (cell type enhanced, 53.6 nCPM)
- NPDC1 (neural proliferation, differentiation and control 1): (cell type enhanced, 84.0 nCPM)
- NPFFR2: (cell type enriched, 379.6 nCPM)
- NPR1: (cell type enhanced, 81.0 nCPM)
- NTN1: (cell type enhanced, 420.8 nCPM)
- NXN: (cell type enhanced, 507.9 nCPM)
- NXNL2: (cell type enhanced, 79.6 nCPM)
- OBP2A: (cell type enriched, 51.7 nCPM)
- OBP2B: (group enriched, 13.5 nCPM)
- ODAM: (cell type enhanced, 101.6 nCPM)
- OLAH (oleoyl-ACP hydrolase): (group enriched, 1784.9 nCPM)
- OR5BS1: (cell type enriched, 3.9 nCPM)
- OR6C2: (cell type enhanced, 1.7 nCPM)
- OTX1: (cell type enhanced, 19.9 nCPM)
- OVGP1: (cell type enriched, 3283.3 nCPM)
- P2RX2: (cell type enhanced, 17.8 nCPM)
- PCDHB4: (cell type enhanced, 16.9 nCPM)
- PDZK1IP1: (cell type enhanced, 532.2 nCPM)
- PGR: (cell type enhanced, 219.6 nCPM)
- PKN3: (group enriched, 148.7 nCPM)
- PLA2G3: (cell type enhanced, 106.5 nCPM)
- PLEKHG7: (cell type enhanced, 76.7 nCPM)
- PLEKHS1 (pleckstrin homology domain containing S1): (cell type enhanced, 405.4 nCPM)
- PLIN2: (cell type enhanced, 2322.0 nCPM)
- PLIN3: (cell type enhanced, 714.7 nCPM)
- PLPP2: (cell type enhanced, 248.8 nCPM)
- PNOC: (cell type enhanced, 42.6 nCPM)
- POU5F1B: (cell type enhanced, 1.7 nCPM)
- PPP1R16A: (cell type enhanced, 263.1 nCPM)
- PRR15: (cell type enhanced, 129.3 nCPM)
- PRRX2: (cell type enhanced, 72.6 nCPM)
- PRSS23: (cell type enhanced, 1714.5 nCPM)
- PSMB10: (cell type enhanced, 11.0 nCPM)
- PTHLH: (group enriched, 423.4 nCPM)
- PTN: (cell type enhanced, 1817.3 nCPM)
- PTX3: (cell type enhanced, 90.2 nCPM)
- PYCR1: (cell type enhanced, 229.2 nCPM)
- RAB18: (cell type enhanced, 654.1 nCPM)
- RADIL: (cell type enhanced, 80.1 nCPM)
- RARRES1: (cell type enhanced, 5678.0 nCPM)
- RASL10A: (cell type enhanced, 39.4 nCPM)
- RASL10B: (cell type enhanced, 24.2 nCPM)
- RASSF9: (cell type enhanced, 105.1 nCPM)
- RET: (cell type enhanced, 62.8 nCPM)
- RIMS1: (cell type enhanced, 438.5 nCPM)
- RNF39: (cell type enhanced, 1.9 nCPM)
- RORC: (cell type enhanced, 110.5 nCPM)
- RSPO1: (cell type enhanced, 23.2 nCPM)
- S100A1: (group enriched, 1751.0 nCPM)
- SCARA3: (cell type enhanced, 168.0 nCPM)
- SCGB1A1: (group enriched, 77673.4 nCPM)
- SCGB2A2: (group enriched, 3944.9 nCPM)
- SCGB3A1: (group enriched, 29303.3 nCPM)
- SCNN1G: (cell type enhanced, 121.9 nCPM)
- SCPEP1: (cell type enhanced, 426.2 nCPM)
- SDK1: (cell type enhanced, 2023.2 nCPM)
- SEC14L1: (cell type enhanced, 799.4 nCPM)
- SELENOM: (cell type enhanced, 997.7 nCPM)
- SEMA3A: (cell type enhanced, 349.1 nCPM)
- SERINC2: (cell type enhanced, 887.9 nCPM)
- SERPINB11: (cell type enhanced, 214.1 nCPM)
- SERPINB3: (cell type enhanced, 6921.1 nCPM)
- SERPINB7 (serpin family B member 7): (cell type enhanced, 26.5 nCPM)
- SFRP1: (cell type enhanced, 1532.9 nCPM)
- SH2D4B: (cell type enhanced, 25.9 nCPM)
- SH3BP4: (cell type enhanced, 295.4 nCPM)
- SHISA8 (shisa family member 8): (group enriched, 276.8 nCPM)
- SIX4: (cell type enhanced, 58.7 nCPM)
- SLC15A2: (cell type enhanced, 163.0 nCPM)
- SLC25A29: (cell type enhanced, 192.4 nCPM)
- SLC30A2: (cell type enhanced, 103.5 nCPM)
- SLC35A2: (cell type enhanced, 123.2 nCPM)
- SLC37A1: (cell type enhanced, 682.2 nCPM)
- SLC49A3: (cell type enhanced, 39.6 nCPM)
- SLC50A1: (cell type enhanced, 557.7 nCPM)
- SLC6A14: (cell type enhanced, 228.2 nCPM)
- SLFN13: (cell type enhanced, 141.6 nCPM)
- SLITRK6: (cell type enhanced, 79.2 nCPM)
- SLPI: (cell type enhanced, 25615.0 nCPM)
- SMARCD3 (SWI/SNF related BAF chromatin remodeling complex subunit D3): (cell type enhanced, 159.6 nCPM)
- SMIM31: (cell type enhanced, 116.7 nCPM)
- SMPDL3B: (cell type enhanced, 103.3 nCPM)
- SNAI1: (cell type enhanced, 61.1 nCPM)
- SNORC: (cell type enriched, 947.1 nCPM)
- SOX10: (group enriched, 86.8 nCPM)
- SOX11 (SRY-box transcription factor 11): (cell type enhanced, 11.7 nCPM)
- SOX17: (group enriched, 282.9 nCPM)
- SOX21: (cell type enhanced, 31.4 nCPM)
- SOX3: (group enriched, 38.4 nCPM)
- SP6: (cell type enhanced, 25.3 nCPM)
- SPINK8 (serine peptidase inhibitor Kazal type 8 (putative)): (cell type enhanced, 46.7 nCPM)
- SPTSSA: (group enriched, 7.5 nCPM)
- SRMS: (cell type enhanced, 12.2 nCPM)
- SSH3: (cell type enhanced, 97.3 nCPM)
- ST6GALNAC1: (cell type enhanced, 231.6 nCPM)
- STAT5A: (cell type enhanced, 212.5 nCPM)
- STC1: (cell type enhanced, 166.9 nCPM)
- STEAP1: (cell type enhanced, 87.9 nCPM)
- SYCE1L: (cell type enhanced, 167.9 nCPM)
- SYNE4: (cell type enhanced, 48.9 nCPM)
- TAS1R1: (cell type enhanced, 17.2 nCPM)
- TBC1D8: (cell type enhanced, 1029.2 nCPM)
- TC2N: (cell type enhanced, 103.7 nCPM)
- TDRKH: (cell type enhanced, 46.9 nCPM)
- TFAP2C: (cell type enhanced, 106.3 nCPM)
- TGFBR3: (cell type enhanced, 826.4 nCPM)
- THRSP: (group enriched, 133.7 nCPM)
- TIMP4: (cell type enhanced, 101.5 nCPM)
- TM4SF1: (cell type enhanced, 2209.3 nCPM)
- TM7SF2: (cell type enhanced, 264.6 nCPM)
- TMEM139: (cell type enhanced, 43.1 nCPM)
- TMEM171: (cell type enhanced, 103.1 nCPM)
- TMEM182: (cell type enhanced, 140.3 nCPM)
- TMEM236: (cell type enhanced, 114.2 nCPM)
- TMEM238: (cell type enhanced, 284.0 nCPM)
- TMEM92: (group enriched, 115.7 nCPM)
- TMPRSS3: (cell type enhanced, 37.3 nCPM)
- TNC: (cell type enhanced, 663.1 nCPM)
- TNFAIP2: (cell type enhanced, 657.3 nCPM)
- TNFRSF11B (TNF receptor superfamily member 11b): (cell type enriched, 1608.8 nCPM)
- TNFRSF12A: (cell type enhanced, 706.9 nCPM)
- TNFRSF18 (TNF receptor superfamily member 18): (cell type enhanced, 96.9 nCPM)
- TNIP3: (cell type enhanced, 45.7 nCPM)
- TPRA1: (cell type enhanced, 163.0 nCPM)
- TRIM46: (cell type enhanced, 20.6 nCPM)
- TSPAN1: (cell type enhanced, 1004.9 nCPM)
- TSPAN12: (cell type enhanced, 173.7 nCPM)
- TTC23L: (group enriched, 240.0 nCPM)
- TTLL8: (group enriched, 27.2 nCPM)
- UBTD2: (cell type enhanced, 268.0 nCPM)
- UGP2 (UDP-glucose pyrophosphorylase 2): (cell type enriched, 3606.5 nCPM)
- UGT2A1: (cell type enhanced, 30.2 nCPM)
- UGT2B17: (group enriched, 45.1 nCPM)
- ULBP3 (UL16 binding protein 3): (cell type enhanced, 9.7 nCPM)
- UPK1B: (cell type enhanced, 219.5 nCPM)
- URGCP-MRPS24: (cell type enhanced, 7.5 nCPM)
- VDR: (cell type enhanced, 328.9 nCPM)
- VTCN1: (cell type enhanced, 103.4 nCPM)
- WFDC2 (WAP four-disulfide core domain 2): (cell type enhanced, 17349.9 nCPM)
- WNT7B: (cell type enhanced, 37.3 nCPM)
- XAB2: (cell type enhanced, 186.4 nCPM)
- XDH: (cell type enriched, 7985.9 nCPM)
- ZC3H12A (zinc finger CCCH-type containing 12A): (cell type enhanced, 242.8 nCPM)
- ZNF296: (cell type enhanced, 47.1 nCPM)
- ZNF334: (cell type enhanced, 65.3 nCPM)
